# paf

Organism: Homo sapiens
Source: Harmonizome dataset GeneRIF Biological Term Annotations
Set type: biological term
Association: gene-biological term associations from literature-supported statements describing functions of genes
Measurement: association by literature curation

Genes (34):
- C5 (complement C5)
- CAMK2B (calcium/calmodulin dependent protein kinase II beta)
- CAMK4 (calcium/calmodulin dependent protein kinase IV)
- CREB1 (cAMP responsive element binding protein 1)
- CTR9 (CTR9 component of Paf1/RNA polymerase II complex)
- ENPP7 (ectonucleotide pyrophosphatase/phosphodiesterase 7)
- FXN (frataxin)
- HTR2A (5-hydroxytryptamine receptor 2A)
- KDR (kinase insert domain receptor)
- KLF4 (KLF transcription factor 4)
- LDLR (low density lipoprotein receptor)
- LPCAT2 (lysophosphatidylcholine acyltransferase 2)
- MMP14 (matrix metallopeptidase 14)
- MMP2 (matrix metallopeptidase 2)
- MSR1 (macrophage scavenger receptor 1)
- NR1H3 (nuclear receptor subfamily 1 group H member 3)
- PAF1 (PAF1 component of Paf1/RNA polymerase II complex)
- PAFAH1B2 (platelet activating factor acetylhydrolase 1b catalytic subunit 2)
- PAFAH1B3 (platelet activating factor acetylhydrolase 1b catalytic subunit 3)
- PCLAF (PCNA clamp associated factor)
- PLA2G10 (phospholipase A2 group X)
- PLA2G6 (phospholipase A2 group VI)
- PLA2G7 (phospholipase A2 group VII)
- PLCB3 (phospholipase C beta 3)
- PON1 (paraoxonase 1)
- PTAFR (platelet activating factor receptor)
- RNF40 (ring finger protein 40)
- RPS6KA5 (ribosomal protein S6 kinase A5)
- SELP (selectin P)
- SUPT16H (SPT16 homolog, facilitates chromatin remodeling subunit)
- TLR4 (toll like receptor 4)
- TNF (tumor necrosis factor)
- TRPV1 (transient receptor potential cation channel subfamily V member 1)
- VEGFA (vascular endothelial growth factor A)
